DisGeNET Gene-Phenotype Associations
Organism: Homo sapiens
Source: Harmonizome
Gene-phenotype associations sourced from curated repositories, GWAS catalogues, animal models and the scientific literature

Recurrent Encephalopathy: CPT1A, NUP214
  Recurrent episodes of brain dysfunction that may be triggered by factors such as metabolic disturbances or infections. (Human Phenotype Ontology, HP_0007335)
Bronchobiliary Fistula: COL18A1
Suxamethonium Sensitivity: BCHE
Anal Pain: SCN9A
Nasal Flaring: CDC42, PDHA1, SIN3A, SMOC1, USP9X
Hepatic Sclerosis: CXCL1
Paraseptal Emphysema: MMP9, TGFB1, TNF
Kidney Damage: ARL6, COL4A5, PLCE1, TMEM67, UMOD
Arterial Ischemia: VEGFA
Muscle Hyperirritability: CAV3
Uncontrolled Pain: GAD1
Collagen Overmodification: P3H1
Infant Death: SMN1, TRPM7
Perinatal Death: KCNMA1
Carrier Status: ATXN2, CFTR, SH2B3
Tooth Agenesis: BCL2L14, LRP6
  A tooth disease characterized by failure to develop on or more missing teeth. (Human Disease Ontology, DOID_0050591)
Developmental Symptoms: FMR1, GTF2IRD1
Flank Pain: AMBP, CALR, JAK2, MPL, TBX18, TET2
Crisis State: GATA1, VEGFA
Lip Swelling: ACE
Transient Hypophosphatemia: CACNA1S, FAM111A, GABRA3, KCNJ18
Elbow Stiff: ROM1, SET, SETBP1
Myocardial Fibrosis: FKTN, JPH2, LAMP2, PPA2, TRIM37
Hypertrichosis: KMT2A
Sighing Respiration: GRP, HSP90AA1, NMB
Pathognomonic Sign: MNX1, MYH9
Flaccid Quadriplegia: PMP22, TBCD
Sexual Symptom: SLC6A3
Massive Edema: SOX17, SOX18
Anoperineal Fistula: KDM6A, KMT2D
  The presence of a fistula (abnormal tunnel) between the anal canal and the perineum. (Human Phenotype Ontology, HP_0005218)
